Da
Caenorhabditis elegans, Alliance of Genome Resources curated wild-type expression

embryonic cell

Identifier: WBbt:0006512
Parent terms: is a embryonic cell

Genes expressed here (7):
- ceh-13 (Homeobox protein ceh-13): (Nematoda Life Stage, immunohistochemistry) PMID:9334268; (Nematoda Life Stage, immunohistochemistry) PMID:10068646
- fkh-2 (Forkhead box protein fkh-2): (Nematoda Life Stage, in situ reporter) PMID:11044397
- hlh-1 (Myoblast determination protein 1 homolog): (Nematoda Life Stage, immunohistochemistry) PMID:2175254
- hlh-2 (Helix-loop-helix protein hlh-2): (Nematoda Life Stage, immunohistochemistry) PMID:9187144
- hnd-1 (Hand transcription factor 1): (Nematoda Life Stage, in situ reporter) PMID:12756172
- pal-1 (Homeobox protein pal-1): (Nematoda Life Stage, immunohistochemistry) PMID:11133155
- pes-1 (Forkhead box protein pes-1): (Nematoda Life Stage, in situ reporter) PMID:8162851
